Organism: Rattus norvegicus
Source: miEAA, RNALocate mature

microRNAs (7):
rno-let-7d-5p rno-miR-124-3p rno-miR-134-5p rno-miR-138-5p rno-miR-150-5p rno-miR-26a-5p rno-miR-92a-3p

microRNA set: Dendrite
